# GO0071300 cellular response to retinoic acid

Organism: Rattus norvegicus
Source: miEAA, miRWalk GO mature

microRNAs (3):
- rno-miR-133a-3p
- rno-miR-290
- rno-miR-29b-3p
